Organism: Saccharomyces cerevisiae S288C
Source: Alliance of Genome Resources disease annotations
Evidence codes: IEA electronic annotation

Associated genes (20):
- VTH1 (signal sequence-binding protein): implicated via orthology, IEA based on SORT1 (Hsa)
- MET12 (methylenetetrahydrofolate reductase (NAD(P)H) MET12): implicated via orthology, IEA based on MTHFR (Hsa)
- HOG1 (mitogen-activated protein kinase HOG1): implicated via orthology, IEA based on MAPK8 (Hsa)
- YLR001C (uncharacterized protein): marker via orthology, IEA based on POSTN (Hsa)
- CDC21 (thymidylate synthase): implicated via orthology, IEA based on TYMS (Hsa)
- MHT1 (S-adenosylmethionine-homocysteine S-methyltransferase MHT1): implicated via orthology, IEA based on MTR (Hsa)
- TRE2 (putative zinc metalloprotease): implicated via orthology, IEA based on FOLH1 (Hsa)
- PEP1 (type I sorting receptor): implicated via orthology, IEA based on SORT1 (Hsa)
- ADE3 (trifunctional formate-tetrahydrofolate ligase/methenyltetrahydrofolate cyclohydrolase/methylenetetrahydrofolate dehydrogenase ADE3): implicated via orthology, IEA based on MTHFD1 (Hsa)
- MIS1 (trifunctional formate-tetrahydrofolate ligase/methenyltetrahydrofolate cyclohydrolase/methylenetetrahydrofolate dehydrogenase MIS1): implicated via orthology, IEA based on MTHFD1 (Hsa)
- BUD2 (GTPase-activating protein BUD2): implicated via orthology, IEA based on DAB2IP (Hsa)
- SAH1 (adenosylhomocysteinase): implicated via orthology, IEA based on AHCY (Hsa)
- YCR099C (uncharacterized protein): implicated via orthology, IEA based on SORT1 (Hsa)
- VPS70 (putative zinc metalloprotease): implicated via orthology, IEA based on FOLH1 (Hsa)
- HMX1 (Hmx1p): implicated via orthology, IEA based on HMOX1 (Hsa)
- SOD2 (superoxide dismutase SOD2): marker via orthology, IEA based on Sod2 (Rno)
- YNR065C (uncharacterized protein): implicated via orthology, IEA based on SORT1 (Hsa)
- MYO1 (myosin 1): marker via orthology, IEA based on MYH11 (Hsa)
- VTH2 (signal sequence-binding protein): implicated via orthology, IEA based on SORT1 (Hsa)
- MET13 (methylenetetrahydrofolate reductase (NAD(P)H) MET13): implicated via orthology, IEA based on MTHFR (Hsa)

Disease: abdominal aortic aneurysm
An aortic aneurysm that is located in the abdominal aorta.
Identifier: DOID:7693
Synonyms: AAA
Parent terms: is a aortic aneurysm
